Organism: Homo sapiens
Source: Harmonizome dataset GeneRIF Biological Term Annotations
Set type: biological term
Association: gene-biological term associations from literature-supported statements describing functions of genes
Measurement: association by literature curation

Genes (414):
ABCB1, ABCC8, ABCG2, ABL1, ACE, ACHE, ACTA2, ADAMTS13, ADCY5, ADH1C, AGER, AGRP, AIP, AIPL1, ALB, ALOX12, ALOX5, ALPL, AMER1, AMN, ANK2, ANKRD26, ANO5, APC, APOE,
APOL1, APP, AQP2, ARMC5, AS3MT, ASAH1, ASXL1, ATP1A2, ATR, ATRX, AVPR2, BAP1, BCHE, BDNF, BEST1, BFSP1, BMP15, BRAF, BRCA1, BRCA2, BST1, C5, CARTPT, CASP8, CBLIF,
CCM2, CD14, CD38, CD44, CD46, CD55, CD59, CDH1, CDKN1B, CDKN1C, CDKN2A, CEP290, CEP72, CFHR5, CFTR, CGB3, CKB, CLCN1, CLCN5, CLN3, CNTN4, COL11A2, COL18A1, COL4A1, COL4A3,
COL6A1, COL6A2, COL7A1, COL8A2, COMP, COMT, COX20, CPOX, CRB1, CRYAA, CRYAB, CRYBA1, CSF1R, CSF3R, CTC1, CTLA4, CUBN, CXCR4, CYBB, CYCS, CYP1A1, CYP21A2, CYP27B1, CYP2C9, CYP2D6,
CYP2R1, CYP3A4, DHX38, DIO2, DLK1, DMRT1, DOK1, DOLK, DRD4, DSG4, DSPP, DUOX2, ECHDC1, EFEMP2, EGFR, EHMT1, EIF4ENIF1, ELANE, ELOVL4, EP300, EPHA2, ERBB2, ESR2, EVC2, EXPH5,
F11, F12, F2, F5, F7, F8, F9, FAS, FBN1, FCER1G, FECH, FGA, FGB, FGFR2, FGFR4, FH, FHL1, FKBP1B, FLG, FOLR1, FOXF1, FOXL1, FOXP2, FOXP3, FTO,
G6PD, GABRA2, GABRB3, GALNT12, GARS1, GATA2, GATA6, GBA1, GCK, GJA1, GJA5, GJB1, GJB2, GJB3, GLRA1, GLUD1, GNAS, GNE, GP1BA, GP6, GRN, GSTM1, GSTT1, H19, HBA2,
HBG2, HLA-B, HLA-C, HMBS, HMX1, HNF1B, HNRNPA1, HNRNPA2B1, HOXB13, HSPB1, IGAN1, IGF1R, IGF2, IGHA1, IL10, IL10RA, IL10RB, IL12B, IL13RA1, IL17A, IL17RB, IL1A, IL23R, IL2RA, IL36RN,
IRAK4, ITGA2B, ITGB3, ITM2B, JAK2, KCNA1, KCNE1, KCNE2, KCNH2, KCNJ11, KCNJ2, KCNJ5, KCNK9, KCNQ4, KIF1B, KIR2DS1, KRAS, KRIT1, LIPA, LIPH, LMNA, LRRK2, LTBP3, LZTR1, MAPT,
MBL2, MBP, MC1R, MC3R, MDM4, MEFV, MET, METTL13, MFAP5, MFN2, MFRP, MGMT, MIR34A, MKRN3, MLH3, MMAB, MNX1, MOG, MPO, MPP3, MSH2, MSX1, MSX2, MT-ATP6, MT-CO2,
MT-ND1, MT-ND5, MT-ND6, MT-TL1, MTHFR, MYH10, MYH11, MYO6, MYSM1, NAGS, NDE1, NDUFS7, NEUROG3, NF1, NGFR, NKX2-5, NLRP3, NMNAT1, NOTCH1, NOTCH3, NR4A2, NRAS, NUB1, NUDT1, OCA2,
OPA1, OTOF, P2RX2, PADI4, PALB2, PAPPA, PCBD1, PDCD10, PIGM, PINK1, PITX2, PKLR, PKP2, PLCB4, PLCZ1, PLIN1, PLN, PLP1, PMP22, POLD1, POLE, POLG, POLH, POMC, PON1,
POU1F1, POU4F3, PPARGC1A, PPOX, PRICKLE2, PRKAR1A, PRKG2, PRKN, PRNP, PROC, PROS1, PRPS1, PSEN1, PTEN, PTGS1, PTGS2, PTPN11, RAD51, RAD51C, RAD51D, RAD52, RAD54L, RAG1, RAG2, RANBP2,
RAP1A, RBCK1, RBP1, RBP3, RET, RGR, RHNO1, RNASEL, RNF146, RNR2, RUNX2, RYR2, SAG, SCARB2, SCN1A, SCN2A, SCN5A, SCN9A, SDHA, SDHB, SDHC, SDHD, SEPTIN9, SERPINC1, SERPING1,
SGCE, SHOX, SLC26A4, SLC2A2, SLC30A10, SLC40A1, SLC44A2, SLC4A1, SLC6A4, SLX4, SMAD7, SMPX, SNCA, SOD1, SORL1, SPG11, SPINK5, SPTA1, SQSTM1, SRY, STK11, STS, STUB1, STX16, SULT2A1,
SYNE1, TARDBP, TAT, TBP, TEK, TERT, TGFB1, TGFBI, THRB, TIMP3, TLR4, TLR9, TMEM126A, TNFRSF1A, TNNC1, TNPO3, TOR1A, TP53, TRAC, TRIM37, TRPV4, TSHR, TTBK2, TTR, TXN,
TYRP1, UBE3A, UGT1A1, UNC13D, UNC5C, VAMP1, VCP, VEGFA, VHL, WFS1, WNT10A, WRN, WT1, XPC

Set: inherited
